GO term: xylan metabolic process
Species: Aspergillus nidulans FGSC A4
Database: Gene Ontology annotations
Description: The chemical reactions and pathways involving xylan, a polymer containing a beta-1,4-linked D-xylose backbone.
Identifier: GO:0045491
Synonyms: xylan metabolism
Parent terms: is a polysaccharide metabolic process
Child terms with annotated genes: glucuronoxylan metabolic process (1); xylan catabolic process (11)
Aspect: biological process
Evidence codes: IDA direct assay

Genes annotated directly (1):
- bxlB (protein bxlB): acts upstream of or within, IDA PMID:21215963

Further genes annotated to more specific terms (10):
ANIA_07401, axeA, xlnR, xlnD, xlnC, ANIA_02356, aguA, faeC, xlnB, xlnA
